FAM219A (Homo sapiens): relations recorded in curated interaction databases

FAM219A interacts with ARL1 (BioGRID) [PMID 35844135]; ATE1 (IntAct/BioGRID) [PMID 26186194, 28514442, 33961781]; B3GAT1 (BioGRID) [PMID 34079125]; BTRC (IntAct/BioGRID) [PMID 25900982, 26186194, 28514442, 33961781]; CAV1 (BioGRID) [PMID 34079125]; CHRNA4 (BioGRID) [PMID 33961781]; CSNK1G1 (IntAct/BioGRID) [PMID 21900206]; CTU2 (BioGRID) [PMID 26186194]; ELOVL5 (BioGRID) [PMID 34079125]; FARP1 (HPRD) [PMID 16169070]; FBXO10 (IntAct/BioGRID) [PMID 26186194, 28514442, 33961781]; FBXO21 (BioGRID) [PMID 26186194]; FBXW11 (IntAct/BioGRID) [PMID 26186194, 28514442, 33961781]; GATAD2A (IntAct/BioGRID) [PMID 26186194, 28514442, 33961781]; GATAD2B (IntAct/BioGRID) [PMID 28514442, 33961781]; GORASP1 (IntAct/BioGRID) [PMID 28514442, 33961781]; GPR37 (IntAct/BioGRID) [PMID 28514442, 33961781]; H1-1 (BioGRID) [PMID 33961781]; HNRNPH1 (BioGRID) [PMID 26760575]; KCNE3 (BioGRID) [PMID 33961781]; KLHL24 (BioGRID) [PMID 26186194]; KRAS (BioGRID) [PMID 34079125]; LAMTOR1 (BioGRID) [PMID 34079125]; LIMS3 (BioGRID) [PMID 32296183]; LIMS4 (IntAct/BioGRID) [PMID 32296183].
FAM219A interacts with MARS2 (IntAct/BioGRID) [PMID 26186194, 28514442, 33961781]; MBD3 (IntAct/BioGRID) [PMID 26186194, 28514442, 33961781]; MRE11 (IntAct/BioGRID) [PMID 26186194, 28514442, 33961781]; MTA1 (IntAct/BioGRID) [PMID 26186194, 28514442, 33961781]; MTA2 (IntAct/BioGRID) [PMID 26186194, 28514442, 33961781]; MTA3 (IntAct/BioGRID) [PMID 26186194, 28514442, 33961781]; NBN (IntAct/BioGRID) [PMID 26186194, 28514442, 33961781]; NIPSNAP3A (IntAct/BioGRID) [PMID 21900206]; OBSL1 (IntAct/BioGRID) [PMID 26186194, 28514442, 33961781]; PDE6D (IntAct/BioGRID/HPRD) [PMID 16169070, 33961781]; POLA2 (IntAct/BioGRID) [PMID 16169070]; RAB5A (BioGRID) [PMID 34079125]; RABGGTB (IntAct/BioGRID) [PMID 26186194, 28514442, 33961781]; RAD50 (IntAct/BioGRID) [PMID 26186194, 28514442, 33961781]; RUSF1 (BioGRID) [PMID 33961781]; SHPK (BioGRID) [PMID 26186194, 33961781]; SPRY2 (IntAct/BioGRID) [PMID 21900206]; TGOLN2 (IntAct/BioGRID) [PMID 29568061]; TMEM17 (IntAct/BioGRID) [PMID 26638075]; TMT1A (BioGRID) [PMID 34079125]; TRIM25 (BioGRID) [PMID 29117863]; UBR3 (IntAct/BioGRID) [PMID 26186194, 28514442, 33961781]; WDFY1 (IntAct/BioGRID) [PMID 26186194, 28514442, 33961781]; WWC1 (IntAct/HPRD) [PMID 16169070]; ZFPL1 (BioGRID) [PMID 34079125].